histone H3K56 deacetylase activity, NAD-dependent
Rattus norvegicus, Gene Ontology annotations

Catalysis of the reaction: histone H3 N6-acetyl-L-lysine (position 56) + NAD+ + H2O = histone H3 L-lysine (position 56) + 2''-O-acetyl-ADP-D-ribose + nicotinamide. This reaction transfers an acetyl group attached to a lysine residue in H3K56 to NAD, producing nicotinamide.

Identifier: GO:0140765
Synonyms: NAD-dependent histone deacetylase activity (H3-K56 specific); NAD-dependent histone H3-K56 deacetylase activity; NAD-dependent histone H3K56 deacetylase activity
Parent terms: is a histone deacetylase activity, NAD-dependent; is a histone H3K deacetylase activity
Aspect: molecular function
Evidence codes: IEA electronic annotation; ISO sequence orthology

Genes annotated directly (1):
- Sirt6 (sirtuin 6): enables, IEA; ISO
